# photosensitive trichothiodystrophy

Organism: Caenorhabditis elegans
Source: Alliance of Genome Resources disease annotations
Evidence codes: IEA electronic annotation

A trichothiodystrophy characterized by skin that is extremely sensitive to ultraviolet (UV) rays from sunlight.

Associated genes (1):
- xpd-1 (General transcription and DNA repair factor IIH helicase subunit XPD): implicated via orthology, IEA based on Ercc2 (Mmu), RAD3 (Sce), Xpd (Dme)

Further genes annotated to more specific terms (2):
- xpb-1 (General transcription and DNA repair factor IIH helicase/translocase subunit XPB)
- gtf-2H5 (General transcription and DNA repair factor IIH subunit TFB5)

Identifier: DOID:2960
Synonyms: photosensitive trichothiodystrophies; sulfur-deficient brittle hair syndrome; Tay syndrome; trichothiodystrophy with congenital ichthyosis; trichothiodystrophy with sun sensitivity; TTD-P
Parent terms: is a trichothiodystrophy; is a photosensitivity disease
Child terms with annotated genes: photosensitive trichothiodystrophy 2 (1); photosensitive trichothiodystrophy 3 (1); photosensitive trichothiodystrophy 1 (1)
